Organism: Canis lupus familiaris
Source: Gene Ontology annotations
Aspect: cellular component
Evidence codes: IEA electronic annotation

Genes annotated directly (1):
- INHBA (inhibin subunit beta A): part of, IEA

GO term: activin A complex
A nonsteroidal regulator, composed of two covalently linked inhibin beta-A subunits (sometimes known as activin beta-A or activin/inhibin beta-A).
Identifier: GO:0043509
Parent terms: is a activin complex
